Organism: Mus musculus
Source: miEAA, miRTarBase mature

microRNAs (1):
mmu-miR-30e-5p

microRNA set: Rtn4r
